Phenotype: Elevated CSF dihydrouracil concentration
Species: Homo sapiens
Database: Human Phenotype Ontology gene annotations
Description: The concentration of dihydrouracil in the cerebrospinal fluid (CSF) is above the upper limit of normal.
Identifier: HP:6000211
Synonyms: Dihydrouracil high in CSF
Parent terms: is a Abnormal CSF metabolite concentration

Genes with this phenotype in their diseases (1):
- DPYS (dihydropyrimidinase): dihydropyrimidinuria (OMIM:222748, 1/1)
